Organism: Mus musculus
Source: miEAA, GO Annotations indirect mature

microRNAs (35):
mmu-miR-3102-5p, mmu-miR-758-3p, mmu-miR-3092-3p, mmu-miR-493-3p, mmu-miR-7b-5p, mmu-miR-541-5p, mmu-miR-3108-5p, mmu-miR-1981-5p, mmu-miR-24-3p, mmu-miR-19b-3p, mmu-let-7b-5p, mmu-miR-3471, mmu-miR-149-5p, mmu-miR-709, mmu-miR-696, mmu-miR-713, mmu-miR-199b-3p, mmu-miR-466q, mmu-miR-3106-5p, mmu-miR-1943-5p, mmu-miR-666-3p, mmu-miR-1194, mmu-miR-546, mmu-miR-876-5p, mmu-miR-1952,
mmu-miR-1188-5p, mmu-miR-199a-3p, mmu-miR-17-5p, mmu-miR-298-5p, mmu-miR-324-3p, mmu-miR-5125, mmu-miR-3110-5p, mmu-miR-323-5p, mmu-miR-1971, mmu-miR-9-5p

microRNA set: negative regulation of clathrin-dependent endocytosis (GO:1900186)
